Organism: Schizosaccharomyces pombe
Source: PomBase single-locus phenotype annotations

Genes whose perturbation gives this phenotype (1):
- mug28 (RNA-binding protein Mug28, implicated in mRNA processing): mug28delta (deletion, microscopy) PMID:20410137

Phenotype: increased duration of protein localization to prospore membrane
A cell phenotype in which one or more proteins is localized to the prospore membrane for a longer time than normal.
Identifier: FYPO:0004932
Synonyms: increased duration of protein localisation to prospore membrane; increased duration of protein localization to forespore membrane; prolonged protein localization to prospore membrane
Parent terms: is a abnormal protein localization to prospore membrane
